GO term: L-glutamate transmembrane transporter activity
Species: Sus scrofa
Database: Gene Ontology annotations
Description: Enables the transfer of L-glutamate from one side of a membrane to the other. L-glutamate is the anion of 2-aminopentanedioic acid.
Identifier: GO:0005313
Parent terms: is a dicarboxylic acid transmembrane transporter activity; is a acidic amino acid transmembrane transporter activity; is a L-amino acid transmembrane transporter activity
Child terms with annotated genes: high-affinity L-glutamate transmembrane transporter activity (2); L-glutamate:proton antiporter activity (1); L-glutamate uniporter activity (2)
Aspect: molecular function
Evidence codes: IBA biological aspect of ancestor; IEA electronic annotation

Genes annotated directly (1):
- SLC38A6 (solute carrier family 38 member 6): enables, IEA

Genes annotated directly: enables, IBA; IEA (5):
SLC1A1, SLC1A3, SLC1A6, SLC25A13, SLC25A22

Genes annotated directly: enables, IBA (8):
SLC17A7, SLC1A4, SLC1A7, SLC1A5, SLC17A6, SLC25A12, SLC1A2, SLC17A8
